Organism: Homo sapiens
Source: ChEA3 tissue library, osteoblast
Content: genes co-expressed with the factor in samples of this tissue

Co-expressed genes (300):
OR10Q2P, RP11-629B11.4, IGLVIV-66-1, SPMAP1, FCAMR, RP11-633G11.1, SPATA31D3, GPR149, KRTAP10-2, PDYN, TEX13D, RTL4, OR2W5, RP11-398J16.1, NPM1P30, CFAP45, NDUFB8P1, IL23R, RP3-344J20.3, AC138517.5, IGFL1, LCE1E, DEFB4B, SERPINA2, RP11-123C21.1,
RP11-107P7.6, RP11-54C4.2, AC007969.5, CTD-2014B16.1, APOC3, RPF2P1, TCEAL5, INSM2, KRTAP4-4, HBA1, GSTA9P, RP11-10G12.1, RP11-613M5.2, PHB1P7, ADGRE1, AMMECR1LP1, GUCA2B, LRRC26, RP11-521C20.1, RP5-1128N12.2, AC004022.8, OR7E145P, PRAP1, RP11-662I13.1, HNRNPH1P2,
RP11-358D17.1, RP11-476I15.6, RNF19BPY, RFX6, IGHV1-3, OR5M13P, GSG1L2, PRSS29P, TEX47, ATP5MC1P4, IGLV6-57, CTD-2396E7.7, LL22NC03-88E1.17, TMPRSS11E, RP11-496B10.1, OR7A15P, RAB28P1, SSX2, CETN1, TRAJ16, MTCO3P20, ADAM2, UBE2WP1, SIGLEC22P, ZNF965P,
OR51A8P, RP1-190J20.2, TRAJ42, OSBPL9P4, RP11-759A9.2, PKP4P1, AC009541.1, OR4A5, RP11-427E4.1, RP11-158I3.1, CYP4F44P, MTCYBP29, RP11-515C16.1, UGT2B28, OR6C64P, RP1-101K10.4, FAM30B, GOLGA5P1, RP11-134L4.2, RP11-630H24.3, SOX14, BCRP6, DUXAP3, RP11-507F16.1, TRAPPC2P7,
TRBV7-7, AC009892.2, AC079907.1, AC138623.1, AF228730.5, CTB-49A3.1, DHFRP2, FLT1P1, KRT18P43, MED13P1, MTND1P17, OR4A21P, RBMY1F, RHAG, RP11-104D21.2, RP11-10F11.3, RP11-12N13.2, RP11-191L9.5, RP11-368M16.8, RP11-393B14.2, RP11-399L7.3, RP11-424I3.1, RP11-463J7.3, RP11-488I4.2, RP11-812E19.13,
RPL12P5, RPSAP65, ELOCP12, ELOCP6, VN1R65P, HMGN2P22, LOC401913, RP11-690D19.1, CALHM6, MARK2P5, RP11-404F10.5, HMX2, RP11-98P2.1, FRG2IP, OR4C7P, RP11-3K16.1, RP11-639F1.2, RP11-229C3.4, TRIM43B, RBMY1J, MTCO2P31, RP11-583F24.3, GU182352.1, RPS23P6, OR1E3,
RP11-693I21.1, RPL19P18, RPL13AP5, UGT2B27P, AC073476.1, AC006326.3, DEFB105A, RP11-247I13.6, OR4F15, TUBB8P4, LCE1C, OR1D3P, KRT126P, RP11-321E2.8, RP11-321E2.9, DEFB118, BCL9P1, RP11-580P21.1, MYT1, OR4C48P, RPL23AP36, OR2T35, LGALS7, CKS1BP7, SYCE1L,
RP11-263C16.2, RP11-432M8.9, ZNF648, RP11-244H18.4, MTATP6P9, RP11-716D19.1, KLRC3, CRYBA1, RPS23P1, HHATL, OR2AK2, RPS24P8, SNX18P23, RP11-83J16.1, U82671.8, PIGFP2, AC055733.1, EPS8L3, RP11-1016B18.1, CTD-2037K23.1, C7orf33, GOLM2P1, SCGB1D2, IGLV2-23, RP11-38C17.1,
RPSAP14, CLPSL1, RPA2P2, MEIG1, LHX3, MSMB, SATL1, GNGT2, CICP11, PRAMEF8, SEMG2, KRTAP10-12, RP11-158C21.2, LYZL2, ANKRD39, SLC22A10, H3C8, RP11-549A6.1, POTEM, CTD-2026D20.3, HMGN2P31, RP1-249H1.3, CTB-25J19.1, RP5-1055C14.6, RP11-641C17.4,
PNLIPRP2, RP11-218F4.2, PRR23C, TAAR4P, AC010412.1, AC022405.1, CTB-70D19.1, LGALS4, RP11-508N22.6, RP11-169D4.3, C19orf81, NANOGP1, AF013593.1, RP11-134E15.2, RP5-1107A17.2, RP13-726E6.2, BORCS7-ASMT, B3GALT1, RPL7P61, GAPDHP51, OLFM3, CFAP141, HNRNPA1P3, RP11-643G16.3, SMARCE1P3,
RPS3AP47, LMX1A, IL22RA2, OR7E156P, RP11-603J24.7, CRYBG2, RBP7, TMSB15A, LUZP6, HBQ1, REM2, ANAPC10, IGKV1D-17, FEM1AP3, ACTR3BP2, GC, S100A2, CEACAMP9, NPAP1P2, MLIP, GCNT1P5, RPS2P46, CH17-124M20.1, OTOP2, RP11-270C12.3,
AC090498.1, TARM1, AP001052.1, ETF1P3, NOX1, RP4-539M6.18, RP11-492M23.2, MED30, OTOL1, RP11-3L10.3, CTD-2651C21.3, SS18L2, RPS27P15, FAM24A, FKBP4P6, RPL12P16, UGT1A10, AC006335.11, PRAMEF33, RP11-478C6.4, OR4F17, OR7C2, RP11-210H10__A.1, WNT10A, SUMO2P17

Transcription factor: ZNF98 (zinc finger protein 98)
